# behavioral response to nicotine

Organism: Sus scrofa
Source: Gene Ontology annotations
Aspect: biological process
Evidence codes: IEA electronic annotation

Any process that results in a change in the behavior of an organism as a result of a nicotine stimulus.

Genes annotated directly: involved in, IEA (5):
- CHRNA3 (cholinergic receptor nicotinic alpha 3 subunit)
- CHRNA4 (cholinergic receptor nicotinic alpha 4 subunit)
- CHRNA5 (cholinergic receptor nicotinic alpha 5 subunit)
- CHRNB1 (cholinergic receptor nicotinic beta 1 subunit)
- CHRNB2 (cholinergic receptor nicotinic beta 2 subunit)

Identifier: GO:0035095
Synonyms: behavioural response to nicotine
Parent terms: is a adult behavior; part of response to nicotine
